Disease: Cardiac troponin T measurement
Species: Homo sapiens
Database: DisGeNET, all sources
UMLS: C0523953
Class: Laboratory Procedure

Score 0.1 to 0.3 (11):
CACNA1S, CD63, PTPRD, TNNT2, TMEM131, NTM, FIRRM, PRMT8, LYRM1, TRABD2A, SDK1
